Organism: Homo sapiens
Source: Enrichr library Rummagene kinases
Set type: gene sets mined from supplementary tables of open-access papers
Resource: https://rummagene.com/

Genes (12):
- BAD (BCL2 associated agonist of cell death)
- APAF1 (apoptotic peptidase activating factor 1)
- CDK2 (cyclin dependent kinase 2)
- CDC25A (cell division cycle 25A)
- BRCA1 (BRCA1 DNA repair associated)
- BAX (BCL2 associated X, apoptosis regulator)
- CASP8 (caspase 8)
- CDK4 (cyclin dependent kinase 4)
- EPDR1 (ependymin related 1)
- BCL2 (BCL2 apoptosis regulator)
- ATM (ATM serine/threonine kinase)
- E2F1 (E2F transcription factor 1)

Gene list: PMC7496842-HED-42-2348.nxml--AKT1 AKT1
Study: PMC7496842
